Organism: Danio rerio
Source: FishEnrichr library GO Biological Process 2018
Set type: genes annotated to a Gene Ontology biological process

Genes (15):
- aanat2 (aralkylamine N-acetyltransferase 2)
- bmal2 (basic helix-loop-helix ARNT like 2)
- clocka (clock circadian regulator a)
- per3 (period circadian clock 3)
- per1a (period circadian clock 1a)
- opn1lw1 (opsin 1 (cone pigments), long-wave-sensitive, 1)
- fbxl3a (F-box and leucine rich repeat protein 3a)
- clockb (clock circadian regulator b)
- per2 (period circadian clock 2)
- bmal1b (basic helix-loop-helix ARNT like 1b)
- npas2 (neuronal PAS domain protein 2)
- per1b (period circadian clock 1b)
- fbxl3l (F-box and leucine-rich repeat protein 3, like)
- bmal1a (basic helix-loop-helix ARNT like 1a)
- fbxl3b (F-box and leucine rich repeat protein 3b)

Gene list: photoperiodism (GO:0009648)
